Organism: Mus musculus
Source: miEAA, miRPathDB GO Biological process mature

microRNAs (7):
mmu-miR-135a-5p, mmu-miR-135b-5p, mmu-miR-151-3p, mmu-miR-2861, mmu-miR-369-5p, mmu-miR-378b, mmu-miR-713

microRNA set: negative regulation of RNA biosynthetic process
